# RNA biosynthetic process

Organism: Homo sapiens
Source: miEAA, miRPathDB GO Biological process mature

microRNAs (267):
hsa-miR-557 hsa-miR-6733-5p hsa-miR-449a hsa-miR-181c-5p hsa-miR-22-3p hsa-miR-23a-3p hsa-miR-199a-3p hsa-miR-5011-5p hsa-miR-9-3p hsa-miR-548l hsa-miR-27b-3p hsa-miR-29a-3p hsa-miR-92a-3p hsa-miR-6763-5p hsa-miR-328-5p hsa-miR-21-5p hsa-miR-144-3p hsa-miR-548am-3p hsa-miR-5688 hsa-miR-381-3p hsa-miR-15b-5p hsa-miR-942-5p hsa-miR-199a-5p hsa-miR-4756-5p hsa-miR-3973
hsa-miR-548aq-3p hsa-miR-378a-3p hsa-miR-548h-3p hsa-miR-10b-5p hsa-miR-103a-3p hsa-miR-214-3p hsa-miR-195-5p hsa-miR-520d-5p hsa-miR-23b-3p hsa-miR-367-3p hsa-miR-6731-5p hsa-miR-497-5p hsa-miR-615-3p hsa-miR-1229-3p hsa-miR-4720-3p hsa-miR-30d-5p hsa-miR-143-3p hsa-miR-34a-5p hsa-miR-486-3p hsa-miR-664a-3p hsa-miR-15a-5p hsa-miR-320c hsa-miR-301b-3p hsa-miR-488-5p hsa-miR-128-3p
hsa-miR-8076 hsa-miR-135b-5p hsa-miR-203a-5p hsa-miR-543 hsa-miR-17-3p hsa-miR-6809-3p hsa-miR-148a-3p hsa-miR-4302 hsa-miR-329-5p hsa-miR-296-3p hsa-miR-3191-5p hsa-miR-125a-5p hsa-miR-181a-5p hsa-miR-4761-3p hsa-miR-31-5p hsa-miR-624-3p hsa-miR-422a hsa-miR-590-5p hsa-miR-548z hsa-miR-3666 hsa-miR-4666a-3p hsa-miR-205-5p hsa-miR-4653-5p hsa-miR-331-3p hsa-miR-490-5p
hsa-miR-519b-3p hsa-miR-4509 hsa-miR-889-3p hsa-miR-130b-3p hsa-miR-130a-3p hsa-miR-320b hsa-miR-126-3p hsa-miR-638 hsa-miR-141-3p hsa-miR-3692-3p hsa-miR-548ah-3p hsa-miR-27a-3p hsa-miR-30b-5p hsa-miR-26a-5p hsa-miR-6885-5p hsa-let-7f-2-3p hsa-miR-6739-5p hsa-miR-5571-5p hsa-miR-302a-5p hsa-miR-155-5p hsa-miR-190a-3p hsa-miR-548ac hsa-let-7c-3p hsa-miR-1207-5p hsa-let-7b-3p
hsa-miR-1255b-5p hsa-miR-4295 hsa-miR-34b-5p hsa-miR-153-3p hsa-miR-3175 hsa-miR-363-3p hsa-miR-92a-1-5p hsa-miR-9-5p hsa-miR-146a-5p hsa-let-7a-3p hsa-miR-149-5p hsa-miR-223-3p hsa-miR-342-5p hsa-miR-202-3p hsa-miR-200a-5p hsa-miR-206 hsa-miR-32-5p hsa-miR-186-5p hsa-miR-6126 hsa-miR-106a-5p hsa-miR-3177-3p hsa-miR-5681a hsa-miR-491-5p hsa-miR-6826-5p hsa-miR-1185-1-3p
hsa-miR-507 hsa-miR-92a-2-5p hsa-miR-7-1-3p hsa-miR-1255a hsa-miR-100-5p hsa-miR-29b-3p hsa-miR-519a-3p hsa-miR-494-3p hsa-miR-548ae-3p hsa-miR-133b hsa-miR-30c-5p hsa-miR-125b-5p hsa-miR-503-5p hsa-miR-204-5p hsa-miR-34c-5p hsa-miR-4325 hsa-miR-7844-5p hsa-miR-25-3p hsa-miR-6789-5p hsa-miR-106b-5p hsa-miR-18a-5p hsa-miR-6820-5p hsa-miR-5692a hsa-miR-92b-3p hsa-miR-181b-5p
hsa-miR-548bb-3p hsa-miR-10a-5p hsa-miR-548x-3p hsa-miR-5681b hsa-miR-6887-5p hsa-miR-200c-5p hsa-miR-138-5p hsa-miR-24-3p hsa-miR-95-5p hsa-miR-4256 hsa-miR-656-3p hsa-miR-182-5p hsa-let-7g-3p hsa-miR-548ah-5p hsa-miR-301a-5p hsa-miR-452-5p hsa-miR-3925-3p hsa-miR-140-5p hsa-miR-770-5p hsa-miR-107 hsa-miR-4739 hsa-miR-548at-5p hsa-miR-4678 hsa-miR-326 hsa-miR-1277-5p
hsa-miR-495-3p hsa-miR-6512-5p hsa-miR-1181 hsa-miR-376a-3p hsa-miR-126-5p hsa-miR-34a-3p hsa-miR-128-1-5p hsa-miR-99a-5p hsa-miR-184 hsa-miR-203a-3p hsa-miR-29c-3p hsa-miR-425-3p hsa-miR-505-5p hsa-miR-101-3p hsa-miR-8085 hsa-miR-181d-5p hsa-miR-548j-3p hsa-miR-2277-5p hsa-miR-185-5p hsa-miR-3150a-3p hsa-miR-33a-5p hsa-miR-450b-5p hsa-miR-6889-5p hsa-miR-410-3p hsa-miR-6878-5p
hsa-miR-548aj-3p hsa-miR-607 hsa-miR-708-5p hsa-miR-215-5p hsa-miR-2110 hsa-miR-519c-3p hsa-miR-6083 hsa-miR-429 hsa-miR-19a-3p hsa-miR-548n hsa-miR-541-5p hsa-miR-221-3p hsa-miR-20b-5p hsa-miR-3153 hsa-miR-454-3p hsa-miR-200b-3p hsa-let-7f-1-3p hsa-let-7c-5p hsa-miR-16-5p hsa-miR-4671-5p hsa-miR-98-3p hsa-miR-199b-5p hsa-miR-19b-3p hsa-miR-93-5p hsa-miR-519d-3p
hsa-miR-145-5p hsa-miR-4768-5p hsa-miR-376b-3p hsa-miR-605-3p hsa-miR-619-3p hsa-miR-6838-5p hsa-miR-6777-5p hsa-miR-4763-3p hsa-miR-1257 hsa-miR-4262 hsa-miR-200c-3p hsa-miR-1321 hsa-miR-1185-2-3p hsa-miR-300 hsa-miR-6800-5p hsa-miR-222-3p hsa-miR-6825-5p hsa-miR-604 hsa-miR-135a-5p hsa-miR-6833-3p hsa-miR-424-5p hsa-miR-17-5p hsa-miR-98-5p hsa-miR-200a-3p hsa-miR-4712-5p
hsa-miR-324-5p hsa-let-7b-5p hsa-miR-200b-5p hsa-let-7a-5p hsa-miR-548d-3p hsa-miR-301a-3p hsa-miR-3609 hsa-miR-3680-3p hsa-miR-524-5p hsa-miR-196b-5p hsa-miR-212-3p hsa-miR-198 hsa-miR-1246 hsa-miR-20a-5p hsa-miR-877-5p hsa-miR-218-5p hsa-miR-744-5p
